# sterol metabolic process (GO:0016125)

Organism: Caenorhabditis elegans
Source: WormEnrichr library GO Biological Process 2018
Set type: genes annotated to a Gene Ontology biological process

Genes (12):
arv-1, F49E12.10, tat-4, tat-3, mvk-1, dhcr-7, hmgr-1, mboa-1, hsd-1, tat-2, F35C8.5, drd-1
